Organism: Homo sapiens
Source: ChEA3, ARCHS4 co-expression library
Content: the 300 genes whose expression follows the factor's most closely across public RNA-seq samples

Co-expressed genes (300):
WTIP, PGM5P2, CCDC122, FAM228B, CFAP69, HTN1, CCDC125, KCNV1, PCDHA4, MCF2L2, TMEM212, OLA1P3, WDPCP, FAM221A, ASB3, ZBTB8B, KIR3DX1, INTU, ADAMTSL3, ZNF793, GADL1, FBXO15, SHISA9, PKD1L2, ACOT11,
FRK, AKR1B15, RPAP2, RPS6KA5, REXO1L1P, CA5A, ZNF713, ABCA9, ZNF471, SPATA6L, KIAA1328, FSIP2, TPH2, ODF2L, MYLK3, ZNF670-ZNF695, TRMT9B, RPL23AP88, TEX9, HNRNPA1P54, AP4S1, TTC7B, ZNF383, RILPL1, KIAA2012,
ZNF519, TMEM182, INO80C, ZNF26, MIPOL1, TCAF2, ZNF891, NEDD4, ADAM32, FGF13, ORC4, CYSLTR1, NPFFR1, ZNF556, TSLIG3C, ZNF506, CLN5, GTF2IRD2, TCF23, TIGD1, KCNB1, ASTN2, CNR2, MPV17L, GALR1,
ZNF774, ZNF445, PPP5D1P, CCDC169, ASPA, ATP9B, SLC14A2, CYB5R5, NXNL2, ZNF382, ACBD7, RNFT2, IGFL4, ZSCAN30, HELB, TOGARAM2, HERC2P8, HERC2P5, TLCD2, STK33, RASEF, ZNF268, ZDHHC15, CCDC144A, CAPS2,
PCDHB1, HCAR1, GRAMD4P3, CCDC30, EFCAB12, U2AF2, EPPIN, ZNF37BP, ZNF562, SLC9A4, CDC16, KCNE4, MGAT4C, SLC35E3, EFCAB6, TRIM73, ZNF431, SULT1B1, CATSPERG, PCDHGA8, LHFPL5, LDHAL6CP, FAM227A, SPTLC3, ZNF124,
GSTO2, GPR137C, HTRA4, MRPS17P1, OR7D2, CYP46A1, AGO3, ZBTB8A, SRD5A1, GLIPR1L2, PDE4C, CHRNA7, TMC2, LRRC57, APH1A, ADGRD2, MOGAT3, POU5F2, MORN3, ABCC9, NMNAT1, ZNF665, XKR4, GNRHR2, GANAB,
RPS6KL1, MOGS, CFAP54, MAGI2, KIF6, MAB21L3, TRAF7, CNKSR3, CSPG4P12, ATP10B, WHAMMP3, LYPD5, PCDHGA6, SLFN12L, FOXL2NB, B4GALNT2, GTF2IP7, SLC27A5, PCBD2, ZNF674, TCTN1, ZKSCAN3, BCAS4, ISY1-RAB43, METTL21A,
PEAK1, IZUMO2, UPF1, ZNF37A, ZNF829, TMEM192, PATE4, SPINK9, XKR9, PRPF19, LRRC59, TCEANC2, CCDC90B, PDE11A, GFOD2, EFCAB3, SZRD1, POTEC, TMEM105, TRIM72, RDH16, HNRNPL, SFT2D2, DMAC2L, ZNF554,
GEMIN6, TMEM266, CYP27C1, FER1L5, CDKL5, PLEKHD1, GSG1, MTO1, ZNF716, MAS1, UNC80, POLN, EYS, HINFP, HDGF, ZNF785, PDCD6IPP2, RAD51D, C5AR2, RAB35, WFDC1, ADAMTS4, ZNF70, PRDM7, PPIAL4G,
EIF4G1, CA5B, KCTD19, ZNF8, ZNF320, CFAP92, ATXN3, CFAP221, TRAPPC3L, HYKK, DYNAP, F2RL3, C2CD3, TBC1D32, SANBR, PGBD4, ATXN7L3, NOS1, SPIRE2, P4HB, PDZD7, ZNF19, ATP1A4, HLA-L, KCNJ5,
NACC1, SLC25A16, GLB1L3, ZNF675, ZNF850, NELFB, APOL4, FLII, NOP9, GYG2P1, STMND1, OPRD1, NUGGC, XPNPEP3, SDF4, PRKCSH, OPHN1, GK5, ZNF667, LRRC74B, EPB41L4A, SLC1A6, BMS1P1, NUCB1, DNAL1,
HTN3, FAM120A, PSPN, MANSC1, CCNB3P1, PLA2G4C, SHC4, BLOC1S6, PRSS40A, L2HGDH, DELEC1, INPPL1, ANKLE1, CYB5R4, ARHGAP28, WDR17, SEC61A1, ZNF233, ZNF273, MYORG, PARP15, NPAP1, RAB1B, NEGR1, SLC22A25

Transcription factor: ZNF470 (zinc finger protein 470)
